Gene set: PYK2
Species: Homo sapiens
Database: Harmonizome dataset Kinase Library Tyrosine Kinome Atlas
Set type: kinase
Association: substrate-kinase associations from high-thorughput and low-thoroughput phosphoproteomics data
Measurement: protein expression by mass spectrometry

Genes (100):
- LSM14B (LSM family member 14B)
- ZCCHC3 (zinc finger CCHC-type containing 3)
- RABGAP1L (RAB GTPase activating protein 1 like)
- STX17 (syntaxin 17)
- SIPA1L1 (signal induced proliferation associated 1 like 1)
- GTF2E1 (general transcription factor IIE subunit 1)
- UNC119 (unc-119 lipid binding chaperone)
- CAPN2 (calpain 2)
- ARAP3 (ArfGAP with RhoGAP domain, ankyrin repeat and PH domain 3)
- CHD2 (chromodomain helicase DNA binding protein 2)
- PTPRB (protein tyrosine phosphatase receptor type B)
- STING1 (stimulator of interferon response cGAMP interactor 1)
- SLC39A3 (solute carrier family 39 member 3)
- R3HCC1L (R3H domain and coiled-coil containing 1 like)
- HDAC6 (histone deacetylase 6)
- CEP89 (centrosomal protein 89)
- CRMP1 (collapsin response mediator protein 1)
- FHIT (fragile histidine triad diadenosine triphosphatase)
- FAF2 (Fas associated factor family member 2)
- CKAP4 (cytoskeleton associated protein 4)
- PREP (prolyl endopeptidase)
- PPBP (pro-platelet basic protein)
- KLC3 (kinesin light chain 3)
- TWF1 (twinfilin actin binding protein 1)
- KMT5A (lysine methyltransferase 5A)
- DGKK (diacylglycerol kinase kappa)
- SRCIN1 (SRC kinase signaling inhibitor 1)
- PTPRH (protein tyrosine phosphatase receptor type H)
- TWF2 (twinfilin actin binding protein 2)
- CFAP97 (cilia and flagella associated protein 97)
- C9orf78 (chromosome 9 open reading frame 78)
- TERB1 (telomere repeat binding bouquet formation protein 1)
- ARRDC3 (arrestin domain containing 3)
- TEX2 (testis expressed 2)
- PAICS (phosphoribosylaminoimidazole carboxylase and phosphoribosylaminoimidazolesuccinocarboxamide synthase)
- SNRNP200 (small nuclear ribonucleoprotein U5 subunit 200)
- CEACAM3 (CEA cell adhesion molecule 3)
- CASS4 (Cas scaffold protein family member 4)
- NPHS1 (NPHS1 adhesion molecule, nephrin)
- PRPS1 (phosphoribosyl pyrophosphate synthetase 1)
- NR1D1 (nuclear receptor subfamily 1 group D member 1)
- RPS10-NUDT3 (RPS10-NUDT3 readthrough)
- RPS10 (ribosomal protein S10)
- PRPS2 (phosphoribosyl pyrophosphate synthetase 2)
- ELP3 (elongator acetyltransferase complex subunit 3)
- UQCR10 (ubiquinol-cytochrome c reductase, complex III subunit X)
- DAB1 (DAB adaptor protein 1)
- ABCA1 (ATP binding cassette subfamily A member 1)
- VPS28 (VPS28 subunit of ESCRT-I)
- NOL10 (nucleolar protein 10)
- NFAT5 (nuclear factor of activated T cells 5)
- ZNF512 (zinc finger protein 512)
- CD244 (CD244 molecule)
- HCFC2 (host cell factor C2)
- BCAR1 (BCAR1 scaffold protein, Cas family member)
- TAMALIN (trafficking regulator and scaffold protein tamalin)
- RFC2 (replication factor C subunit 2)
- PLXDC2 (plexin domain containing 2)
- FAM168A (family with sequence similarity 168 member A)
- DPH6 (diphthamine biosynthesis 6)
- UMPS (uridine monophosphate synthetase)
- FCRL4 (Fc receptor like 4)
- EIF4A3 (eukaryotic translation initiation factor 4A3)
- ARHGEF10 (Rho guanine nucleotide exchange factor 10)
- CNBD2 (cyclic nucleotide binding domain containing 2)
- TRIM25 (tripartite motif containing 25)
- DAPP1 (dual adaptor of phosphotyrosine and 3-phosphoinositides 1)
- MPZL1 (myelin protein zero like 1)
- CD84 (CD84 molecule)
- UBE2E1 (ubiquitin conjugating enzyme E2 E1)
- UBE2E3 (ubiquitin conjugating enzyme E2 E3)
- UBE2E2 (ubiquitin conjugating enzyme E2 E2)
- GSDMD (gasdermin D)
- EEIG1 (estrogen-induced osteoclastogenesis regulator 1)
- KATNB1 (katanin regulatory subunit B1)
- EHD4 (EH domain containing 4)
- LIFR (LIF receptor subunit alpha)
- PLCL2 (phospholipase C like 2)
- ENO2 (enolase 2)
- MPIG6B (megakaryocyte and platelet inhibitory receptor G6b)
- EIF3B (eukaryotic translation initiation factor 3 subunit B)
- PDCD4 (programmed cell death 4)
- NEDD9 (neural precursor cell expressed, developmentally down-regulated 9)
- CNOT9 (CCR4-NOT transcription complex subunit 9)
- FHOD1 (formin homology 2 domain containing 1)
- STARD13 (StAR related lipid transfer domain containing 13)
- BDKRB2 (bradykinin receptor B2)
- FPR2 (formyl peptide receptor 2)
- UBR5 (ubiquitin protein ligase E3 component n-recognin 5)
- UNG (uracil DNA glycosylase)
- PRAM1 (PML-RARA regulated adaptor molecule 1)
- OPHN1 (oligophrenin 1)
- FCRL6 (Fc receptor like 6)
- NCK2 (NCK adaptor protein 2)
- RTN3 (reticulon 3)
- MAP3K3 (mitogen-activated protein kinase kinase kinase 3)
- GCHFR (GTP cyclohydrolase I feedback regulator)
- GREB1 (growth regulating estrogen receptor binding 1)
- DOK4 (docking protein 4)
- NUMA1 (nuclear mitotic apparatus protein 1)
